purine ribonucleotide metabolic process
Caenorhabditis elegans, Gene Ontology annotations

The chemical reactions and pathways involving a purine ribonucleotide, a compound consisting of ribonucleoside (a purine base linked to a ribose sugar) esterified with a phosphate group at either the 3' or 5'-hydroxyl group of the sugar.

Identifier: GO:0009150
Synonyms: purine ribonucleotide metabolism
Parent terms: is a purine nucleotide metabolic process; is a ribonucleotide metabolic process
Child terms with annotated genes: purine ribonucleotide biosynthetic process (81); purine ribonucleotide catabolic process (25); ADP metabolic process (24); AMP metabolic process (10); ATP metabolic process (53); GMP metabolic process (6); GTP metabolic process (3); IMP metabolic process (9); cAMP metabolic process (6); cGMP metabolic process (38); GDP metabolic process (7); 3'-phosphoadenosine 5'-phosphosulfate metabolic process (1)
Aspect: biological process
Evidence codes: IDA direct assay

Genes annotated directly (1):
- dcs-1 (5'-(N(7)-methyl 5'-triphosphoguanosine)-;m7GpppX diphosphatase): involved in, IDA PMID:19896942

Further genes annotated to more specific terms (119):
F38E11.6, pfk-1.1, hxk-3, pde-4, gpd-4, paic-1, ZC262.5, vha-12, gcy-1, hxk-2, atp-5, dlg-1, pyk-2, enol-1, hpo-18, pde-2, vha-10, adsl-1, acy-1, ZK673.2, unc-32, hint-1, spe-5, aldo-1, gcy-22,
daf-11, F13E6.2, parg-2, T22D1.3, parg-1, gcy-32, F38B2.4, ndx-4, ampd-1, gcy-29, gcy-7, cyc-1, figl-1, F58F12.1, adk-1, atic-1, Y82E9BR.3, T26E3.7, argk-1, gcy-35, gcy-18, uda-1, apy-1, Y69A2AR.18, aprt-1,
atp-6, R04F11.2, gcy-9, asb-1, hxk-1, pfas-1, atp-2, hprt-1, gcy-17, gcy-28, gcy-15, gmps-1, gcy-31, gcy-34, atp-3, pfk-1.2, gcy-27, gcy-4, gpd-2, gcy-5, ntfc-1, odr-1, gcy-12, gcy-6, aldo-2,
mig-23, acy-4, pps-1, gcy-14, tpi-1, gcy-21, acy-3, gcy-36, gcy-11, gcy-8, gcy-23, gcy-13, ntp-1, gpd-3, vha-13, gcy-37, asg-1, adss-1, atp-4, ndk-1, ipgm-1, gcy-19, asb-2, C50D2.7, gcy-3,
ppat-1, magi-1, asg-2, atp-1, F38B6.4, gcy-25, R53.4, acy-2, R05D3.6, pyk-1, cox-5B, gcy-20, let-754, pgk-1, guk-1, gpd-1, gpi-1, gcy-33, exc-12
